Septin
Homo sapiens, Harmonizome dataset InterPro Predicted Protein Domain Annotations

Link: https://www.ebi.ac.uk/interpro/entry/IPR016491
Set type: protein domain
Association: protein-protein domain associations by sequence similarity to domain signatures
Measurement: association by computational motif search

Genes (14):
- SEPTIN1 (septin 1)
- SEPTIN10 (septin 10)
- SEPTIN11 (septin 11)
- SEPTIN12 (septin 12)
- SEPTIN14 (septin 14)
- SEPTIN2 (septin 2)
- SEPTIN3 (septin 3)
- SEPTIN4 (septin 4)
- SEPTIN5 (septin 5)
- SEPTIN6 (septin 6)
- SEPTIN7 (septin 7)
- SEPTIN8 (septin 8)
- SEPTIN9 (septin 9)
- TMEM250 (transmembrane protein 250)
